Organism: Homo sapiens
Source: GeneSigDB
Tissue: Breast
Study organism: Human
Platform: Custom cDNA Array
Source paper: PMID 14768006, SuppTable51

Genes (210):
ABCB10, ABLIM1, ACE, AFDN, AHCY, AMFR, ANGPT2, AQP9, ARHGEF9, ARNT, ATF3, BAK1, BBS12, BCKDHB, BMX, C3, CAPN6, CCNG1, CCNT1, CDKL5, CEACAM1, CHD1L, CHD5, CIT, CLDN10,
CLK1, CLMN, CLSTN1, CLTC, COMMD6, COPS7B, CPS1, CRADD, CTSB, CUL4A, CXCL12, CYBA, CYS1, DBI, DCLRE1A, DLD, DLL3, DMD, DPT, EBNA1BP2, EEF1A1, EIF2AK3, EIF3I, EIF4G1, ELOC,
ENPP3, F10, F2, FCGR3A, FMO3, FMO4, FSTL1, FUBP3, FYTTD1, GABRG3, GALNT3, GOLGA5, GP1BA, GPC2, GSTZ1, GTF3A, GYPB, H3-3B, HELLS, HLA-B, HOXB5, IGF1R, IGFBP5, IGHMBP2, IL13RA1,
ILDR1, IQGAP2, ITGA8, ITM2B, ITSN2, KDM3B, KIAA0753, KMT5A, LGALS1, LGR6, LMNA, LRRC32, LYPLA1, MAN1A1, MAP4K4, MAPRE2, MARCO, MATN3, MBD1, MBP, MBTPS2, MMUT, MRPL3, MRPL40, MTOR,
MTTP, MYL5, NASP, NAXD, NCOA4, NDUFB3, NDUFB6, NDUFS1, NECTIN1, NET1, NFATC2IP, NGFR, NLE1, NME5, NONO, NOTCH2, NR4A1, NRCAM, NUCKS1, NUP62, NXPE3, OAS2, OGT, OPCML, OSBP,
P2RY8, P4HB, PAIP1, PALS2, PCCB, PCK2, PDCD5, PDP1, PEX19, PGM2L1, PIBF1, PITX2, PLXNA1, PNRC2, PPP1R2, PPP2R3A, PRDX3, PRDX5, PRKAA2, PRKAB1, PRKAR2A, PRMT1, PSTK, PTGS2, PTPN23,
RAB6C, RABGGTB, RBM43, RGS4, RNF216, RNPEP, RPAP3, RPL10A, RPL26, RPS17, RPS19, RPS2, RPUSD3, RRAS, RUNX3, SC5D, SDC2, SDCBP2, SDHD, SEC61B, SEPHS1, SERINC3, SFRP5, SH3GL3, SHCBP1,
SKIL, SLC12A2, SLC16A1, SLC1A1, SLC25A13, SLC26A2, SLC4A7, SMARCD3, SNX10, SNX6, SPAG9, SPDEF, SRPK1, STRA13, SYK, TACSTD2, TFCP2L1, TGIF2, THAP5, THUMPD2, TMEM263, TMEM50B, TPM3, TRAPPC5, TRPC3,
TTC3, TUBB4A, USP15, USP39, USP9X, VAMP2, VAPB, XPO7, ZNF610, ZNG1A

Signature: Breast_Kim04_283genes
SuppTable 5. The etiology-associated signature (283 genes).
